Cell type: Mesoderm, Lung
Species: Mus musculus
Database: CellMarker 2.0
Cell Ontology: CL:0000222
Papers: Single cell transcriptomics identifies a signaling network coordinating endoderm and mesoderm diversification during foregut organogenesis. Nature communications 2020 (PMID 32855417)
Tissue: Lung
Condition: normal

Marker genes (3):
- Nkx6-1 (NK6 homeobox 1): experiment (PMID 32855417)
- Gata4 (GATA binding protein 4): experiment (PMID 32855417)
- Wnt2 (WNT family member 2): experiment (PMID 32855417)
